Rickettsia africae ESF-5: curated Gene Ontology annotations
Source: UniProt-GOA
Evidence codes: ISS sequence or structural similarity

protein homodimerization activity (molecular function, GO:0042803)
- hemF (Oxygen-dependent coproporphyrinogen-III oxidase): enables, ISS
